GO term: oxidized pyrimidine nucleobase lesion DNA N-glycosylase activity
Species: Gallus gallus
Database: Gene Ontology annotations
Description: Catalysis of the removal oxidized pyrimidine bases by cleaving the N-C1' glycosidic bond between the oxidized pyrimidine and the deoxyribose sugar. The reaction involves formation of a covalent enzyme-pyrimidine base intermediate. Release of the enzyme and free base by a beta-elimination or a beta, gamma-elimination mechanism results in the cleavage of the DNA backbone 3' of the apyrimidinic (AP) site.
Identifier: GO:0000703
Synonyms: oxidized pyrimidine base lesion DNA N-glycosylase activity
Parent terms: is a oxidized base lesion DNA N-glycosylase activity
Aspect: molecular function
Evidence codes: IBA biological aspect of ancestor; IEA electronic annotation

Genes annotated directly (1):
- NTHL1 (nth like DNA glycosylase 1): enables, IBA; IEA
